Organism: Homo sapiens
Source: Enrichr library Rummagene transcription factors
Set type: gene sets mined from supplementary tables of open-access papers
Resource: https://rummagene.com/

Genes (38):
ABRAXAS2, AHNAK, AKR7A2, AKR7A3, AKR7L, ALDH16A1, BRINP2, CEBPE, COL1A1, COL26A1, DNAAF10, DOHH, DTX1, DXO, EPHA10, EVI2B, FKBPL, FPR1, KBTBD4, KLF12, LRRC37A, LRRC37A2, LRRC37A3, LRRC37B, NDST4,
NEDD4, PCDH11X, PCDH11Y, PPME1, PUM3, RBCK1, SCYL2, SNRPA, SORD, STX6, TRMT10B, TSSK1A, TSSK1B

Gene list: PMC10243915-uxad037 Suppl Supplementary Table S1B-Table s3b.pdf-214-AR AR
Study: PMC10243915
